Organism: Homo sapiens
Source: miEAA, NPInter mature

microRNAs (1):
- hsa-miR-106a-3p

microRNA set: RP1-140J1.1
